Organism: Homo sapiens
Source: Harmonizome dataset DisGeNET Gene-Disease Associations
Set type: disease
Association: gene-disease associations curated from genetic association studies
Measurement: genetic association by data aggregation from genome-wide association and other genetic association studies

Genes (7):
- AFP (alpha fetoprotein)
- ATM (ATM serine/threonine kinase)
- CD68 (CD68 molecule)
- LYZ (lysozyme)
- PTEN (phosphatase and tensin homolog)
- REN (renin)
- TP53 (tumor protein p53)

Gene list: Mediastinal Germ Cell Tumor
Link: https://www.disgenet.org/browser/0/1/0/C1334655
